Gene set: 11678601-Table6
Species: Homo sapiens
Database: Harmonizome dataset GeneSigDB Published Gene Signatures
Study: PMID:11678601
Link: http://genesigdb.org/genesigdb/signaturedetail.jsp?signatureId=11678601-Table6
Set type: PubMedID
Association: gene-PubMedID associations by PubMedID of publication reporting gene signature
Measurement: association by data aggregation

Genes (17):
- STX3 (syntaxin 3)
- DDR1 (discoidin domain receptor tyrosine kinase 1)
- NCAN (neurocan)
- KRT6C (keratin 6C)
- PTMS (parathymosin)
- MCM7 (minichromosome maintenance complex component 7)
- PWP1 (PWP1 homolog, endonuclein)
- SERPINF1 (serpin family F member 1)
- CDK5R2 (cyclin dependent kinase 5 regulatory subunit 2)
- KDM5A (lysine demethylase 5A)
- CDKN2D (cyclin dependent kinase inhibitor 2D)
- TRIP10 (thyroid hormone receptor interactor 10)
- CDK17 (cyclin dependent kinase 17)
- CSNK2A1 (casein kinase 2 alpha 1)
- UBE2V1 (ubiquitin conjugating enzyme E2 V1)
- CDC25B (cell division cycle 25B)
- PRDX1 (peroxiredoxin 1)
